Organism: Drosophila melanogaster
Source: FlyBase gene groups

Soluble guanylate cyclases (SGC) (2):
- Gycalpha99B (Guanylyl cyclase alpha-subunit at 99B)
- Gycbeta100B (Guanylyl cyclase beta-subunit at 100B)

Soluble guanylate cyclases atypical (SGC-A) (3):
Gyc88E, Gyc89Da, Gyc89Db

Receptor guanylate cyclases (RGC) (8):
CG10738, CG31183, CG3216, CG33958, CG34357, CG42637, Gyc32E, Gyc76C

Gene group: Guanylate cyclases (GC)
Identifier: FBgg0000515
Parent terms: subgroup of Phosphorus-oxygen lyases (POLYA)
Child terms with annotated genes: Soluble guanylate cyclases (SGC) (2); Soluble guanylate cyclases atypical (SGC-A) (3); Receptor guanylate cyclases (RGC) (8)
